Disease: extrinsic allergic alveolitis
Species: Drosophila melanogaster
Database: Alliance of Genome Resources disease annotations
Description: An interstitial lung disease involving inflammation of alveoli and smallest airways (bronchioles) of the lung caused by an allergic reaction to inhaled organic dusts containing microorganisms or proteins, and chemicals. Symptoms include chills, cough, fever, malaise, shortness of breath, loss of appetite and weight loss.
Identifier: DOID:841
Synonyms: extrinsic allergic alveolitides; hypersensitivity pneumonitides; hypersensitivity pneumonitis
Parent terms: is a respiratory allergy; is a interstitial lung disease
Child terms with annotated genes: bird fancier's lung (2)
Evidence codes: IEA electronic annotation

Associated genes (9):
- Acer (Angiotensin-converting enzyme-related): marker via orthology, IEA based on ACE (Hsa)
- Ance (Angiotensin converting enzyme): marker via orthology, IEA based on ACE (Hsa)
- Ance-2 (Ance-2): marker via orthology, IEA based on ACE (Hsa)
- Ance-3 (Ance-3): marker via orthology, IEA based on ACE (Hsa)
- Ance-4 (Ance-4): marker via orthology, IEA based on ACE (Hsa)
- Ance-5 (Ance-5): marker via orthology, IEA based on ACE (Hsa)
- Cyp303a1 (Cytochrome P450 303a1): marker via orthology, IEA based on CYP2E1 (Hsa)
- Nos (Nitric oxide synthase): marker via orthology, IEA based on NOS2 (Hsa)
- phtm (phantom): marker via orthology, IEA based on CYP2E1 (Hsa)

Further genes annotated to more specific terms (2):
- Muc11A (Mucin 11A)
- Muc12Ea (Mucin 12Ea)
